# AP1S2

Organism: Homo sapiens
Source: Harmonizome dataset ChEA Transcription Factor Targets
Set type: transcription factor
Association: target gene-transcription factor associations from low-throughput or high-throughput transcription factor functional studies
Measurement: association by data aggregation

adaptor-related protein complex 1, sigma 2 subunit. Adaptor protein complex 1 is found at the cytoplasmic face of coated vesicles located at the Golgi complex, where it mediates both the recruitment of clathrin to the membrane and the recognition of sorting signals within the cytosolic tails of transmembrane receptors. This complex is a heterotetramer composed of two large, one medium, and one small adaptin subunit. The protein encoded by this gene serves as the small subunit of this complex and is a member of the adaptin protein family. Transcript variants encoding different isoforms have been found for this gene. [provided by RefSeq, Jan 2013] (NCBI Entrez Gene Database, 8905)

Genes (804):
TSLIG1, ATG3, THRAP3, UBR1, IFT20, GABARAP, RPL11, COG5, ECH1, SREK1IP1, POLR1H, TMEM101, SEC24C, RPS29, SNORA7A, NDUFS5, PA2G4, FEN1, ST13, COX17, SMG7, ZCCHC8, PABPN1, RACGAP1, BANF1,
ING4, KYAT1, INCENP, RAB5B, COQ7, DAXX, SRRT, TTC33, HCFC1R1, PHB1, BUB1B, ARL15, WBP11, ABT1, C1orf174, UFC1, NFKBIB, UBE2V1, TMEM11, LIAS, DAAM1, ZNF317, LMAN2, ZFYVE1, BTRC,
SLC35B4, PPRC1, NEDD8, MGME1, ZNF331, RDH11, SNRPB2, METAP2, TUT1, ZNF181, DAD1, ZNF408, TIMM21, TMEM59, PFDN6, AFG1L, ADAT1, MASP2, MRPL42, ZNF256, PRR3, UBXN4, PPME1, ERAL1, ARL6,
SERBP1, EIF3F, PYM1, METTL13, EIF2S3, ALKBH1, MORF4L1, MCM3, NUP58, TCEANC2, ZNF343, NUP214, CHM, RPS9, ZNF691, MTRF1, CCDC28A, ENOX2, SPTY2D1, NDC80, ZNF573, ARF6, ZNF143, RPL7L1, ZRANB2,
CA11, DESI2, WDR12, RBM25, PCNP, TFPT, RANGAP1, HSPH1, SNRPA, ZNF550, LTA4H, MTR, WBP2, SP1, ZNF79, SPRTN, NUF2, ATG101, TOB2, PPT2, FEM1A, TTC9C, VIRMA, SNW1, ZNF12,
TXN2, GRWD1, SNORD35B, THTPA, RPS26, RAD18, ZNF394, TOPORS, USP5, DHX38, ZNF688, CCNT2, AP2M1, STK11IP, ARL1, CLASP1, TOX4, TRPC4AP, NELFE, CNOT1, GBA1, DDX28, SHMT2, MRPL1, CDK5RAP2,
PFDN5, GGA1, NSA2, GHITM, COASY, SNRPG, TANK, ZNF302, VIPAS39, TOMM40, LAMTOR2, VAMP7, MRPS25, ZNF207, VMA12, CCDC59, ZNF2, SAP30BP, CEP97, TTC1, DDX49, TXNL4B, DCAF7, STAMBP, AP2S1,
CACYBP, EIF2B1, VAPA, SNORD45C, PPIL1, CCDC174, NUP205, TMBIM4, DARS2, RPS14, CWF19L1, ZDHHC5, MKRN3, LTN1, SCNM1, RBM8A, PEF1, EMC1, NOLC1, HSPA13, ATG12, PRKD2, EXOC4, POLK, KIF15,
PEX12, SMCR8, ITPR1, MED6, ZNF576, TRIM23, EMG1, ZUP1, POLR3F, RAD52, MAP2K6, ZNF226, PGBD4, SNORD91A, TRUB2, FCF1, LCP1, MRPL54, SUPT16H, BLZF1, SLC17A7, TIMM10B, SNORD84, RPL23, RPL6,
RIOK2, MAD2L1, EAF1, POLR2K, OPA1, ZNF17, H3-3B, PSMC4, ERGIC2, MFNG, THAP1, GEMIN6, NCLN, RBM26, DPAGT1, LSM8, ZNF420, ACP2, NUDT5, HNRNPL, RUVBL2, ZNF26, SIRT4, SNORA21, DNAJA3,
SPC25, NFXL1, ZKSCAN8, ZNF565, PSMB5, CAPN10, U2AF1L4, SNX17, BANP, MRPS22, USP48, NBR2, SNORD42B, WNK1, RPS5, CYB5D1, UBL7, ZNF460, HMG20A, FERRY3, TBC1D15, TTI1, TIMMDC1, ZNF227, UTP11,
UBE3B, HEXIM1, ZNF566, RTEL1, MBD1, AAK1, NUP153, DLG4, TMEM115, DCTN5, CEP162, LLPH, TARBP2, SELENOF, RPIA, SDCCAG8, ZNF480, RASIP1, UBXN8, CRTC2, MRPL50, PUS3, PIBF1, PSMC3, TAF11,
SF3B3, SCARNA4, LSM5, EIF3D, RAB29, DNM2, KNL1, GGNBP2, PRPF4, RANBP10, MRPL32, SNRNP70, ENY2, FTSJ3, RPS12, SUPV3L1, COPS5, LIN37, MMACHC, TMEM69, C12orf57, CNOT2, EXO1, MRFAP1L1, SNORD12C,
BORCS7, THOC1, SNRPB, MAP3K11, RBL1, URM1, BET1, NDUFS2, FGD6, FDXR, CSTF1, NUCB1, CEP44, MED24, ZNF157, ZNF337, EHMT2, MRPL22, LRFN3, TENT2, RPL32, SFSWAP, MRPS31, SLX4IP, USF1,
CCT8, ZNF668, GTF2H4, ACBD5, SUCO, RBM3, BNIP2, ZNF24, ESPL1, PPP4R3B, ADO, SNRPD3, CBX5, RPS25, ZNF548, PEX13, MTFP1, UPF2, SLC35B1, TNFAIP1, GATB, GABPA, RIC8B, ZNF583, CPEB4,
SETDB2, TRIP11, ATP5MG, CDK8, SMARCA5, PSMC5, CAND1, PLA2G6, CFAP298, CCT6B, GLG1, CDK5, SNORD12, HNRNPUL1, SMARCAD1, ELP3, MED27, CYBC1, NR1H2, UQCRC2, SUPT4H1, DDX21, PPIL2, SUGT1, ERLIN1,
WDR75, ZSCAN22, ST7L, CWC25, VTA1, CNPY2, DDX47, ZNF224, PTRH2, VMP1, CNOT4, XRCC4, THOC5, ZNF133, POLR1G, SNORA72, ZNF175, OARD1, TSACC, CBR4, NDUFB3, COX16, CLPB, CEP290, SNORD32A,
CUEDC2, ZNF530, HACD2, PPP2R3C, ITFG2, EIF3L, CCNT1, CHMP2A, SNORD72, SLC39A9, PSMA3, MED15, RAB30, KDM5A, BCAS2, NFATC3, VPS45, HEATR1, GOSR2, MYL6B, TSFM, SEM1, PHF12, ZBTB6, DHPS,
IK, ZNF549, INTS2, IDH3B, HCK, PRRC2C, NUP155, FNTB, NMT1, LRTOMT, SERINC1, ACTR6, SNRPC, IZUMO1, CTU1, NDC1, SNORD73B, RTTN, MDH1, AKIRIN2, MPDU1, FBXO8, ZNF219, ZNF529, PAFAH2,
ITFG1, CTDSPL2, ZNF271P, RNF121, UBE4A, HELQ, UBAP2, RPL34, ZMPSTE24, RBL2, COX6C, EIF3K, METTL3, THAP2, TMED10, TTBK2, NBR1, INTS9, CENPQ, RPS27, PAN2, SUGP1, QTRT2, ZNF613, TNPO2,
LETMD1, USP16, MZF1, SF3A3, SUPT7L, RPL7, ZNF571, ILF3, BCLAF1, ETFDH, ARF4, GMPR2, CTF1, TPRKB, TSG101, JTB, USP15, SAP30, PRCC, PES1, SCAND2P, PSMB2, GNG3, CSTF2T, RBBP5,
ZC4H2, POLR2H, KBTBD6, CCDC90B, PRPF31, KDM4D, COQ4, YME1L1, CCDC25, HIGD2A, HEXIM2, UQCRH, OSGEPL1, ATG4C, MRPS21, RPL9, BCCIP, KLHL20, NTAN1, SF1, RECQL, SNRPA1, RAD51AP1, ZNF84, GGPS1,
TYW2, RPL35A, PSMC3IP, NOSIP, TMEM102, DHX8, MFAP1, ZCWPW1, NVL, IPO4, SRSF1, TTC14, PCM1, C1D, RPP30, ZNF225, FTL, MTFR2, RBM39, NUP107, DUS3L, ZNF569, RWDD1, TMEM258, PHF23,
UBR2, CRADD, RPS4Y1, SLIRP, FKBP3, GNL1, BCAS3, DCP2, TRIP10, APEX1, RPL26L1, PSMB6, PRPSAP1, GET3, CWC15, ATF6, LAS1L, ZMAT2, ATP6V1D, MON2, ZNF304, ZNF345, SCN2A, XRN1, CIAO2A,
ANKRD42, MICOS13, TIMM9, APEX2, ATG4A, CHAC2, ELF2, COX10, ZRANB3, MYORG, MRPL46, TMEM33, MXI1, GABPB2, SYVN1, AAAS, PRORP, KBTBD8, PNPLA6, GRPEL2, SLC25A53, RPS7, WDR81, LDHA, SNORD15A,
COPS2, PEX26, TOGARAM1, FBXO38, HNRNPA1, ING3, SHC1, PSMD10, RPS18, RECQL5, ALG14, MRPL11, TMTC3, RRAGB, CDCA5, URB1-DT, DDX19A, TRUB1, AKT1S1, DYNC1I2, ANAPC5, GSPT1, SECISBP2, TRMT10A, RPL27,
PSMD7, HBP1, ZNF384, TSSC4, OCIAD1, ACP1, KRR1, MCRS1, EMILIN1, ZNF599, PSMA6, NPRL2, METTL18, ERCC5, USP8, FANCG, ZNF180, MAX, NAA15, ZNF570, EMSY, ZNF551, DCAKD, ZNF830, CALCOCO1,
SON, CKS1B, PRKCSH, POC1B, WASHC3, NME7, CLP1, AHSA1, KBTBD7, CDC26, ZW10, EXOSC1, DNAJB12, XAB2, TRRAP, CYB5B, ASXL2, RBM19, M6PR, RNF167, MARF1, ARV1, ZDHHC6, ZNF134, MRPL33,
ARHGAP9, SDR39U1, SPCS2, ZBTB40, CCP110, PPP1R10, FAM32A, CXXC1, COX7C, CCDC191, PIK3C3, CSDE1, CEP350, ANAPC7, MTPAP, RNF34, PSMA2, RPL41, IRF2BP1, KLHL28, ARID1A, PPP2R5C, MSL3, MRPS33, N4BP2L2,
RPTOR, PSMG2, ALKBH3, ZNRD2, GSK3A, STK40, MAP3K7, STX4, ZNF260, PGM2L1, NRDE2, BUB3, PPIL3, ZC3H10, ZNF567, DDX23, GALK2, FANCM, PPP1R12C, BOLA1, MRPS16, RPS27A, GTF2B, INO80B, ZNF547,
BRD8, DPM2, INVS, AZI2, TP53, KAT7, TNPO3, PSENEN, MON1B, HDAC8, PSMA5, SNORD4A, UQCR10, SART3, RPRD1B, SKIC3, ATP5PO, TOP3A, CCT3, NDUFB5, S100PBP, SNORA7B, PHF5A, RABL3, ARID4A,
C6orf62, EIF2A, STXBP5, TWNK, SESN1, ORMDL3, MRPL53, WDR46, MRPL24, IGBP1, FIRRM, SEL1L, RAD50, NPAT, PAGR1, FCSK, GNL3L, TMX2, LINS1, NRDC, ERP44, MRPL52, FKBPL, SMUG1, TFIP11,
BOD1, UFD1, ZFYVE19, EIF2S1

Link: http://www.ncbi.nlm.nih.gov/gene/8905
